Organism: Arabidopsis thaliana
Source: miEAA, miRBase Cluster precursor

microRNAs (2):
- ath-MIR157c
- ath-MIR3440b

microRNA set: chr3 6217476 6244716
